Organism: Macaca mulatta
Source: Gene Ontology annotations
Aspect: biological process
Evidence codes: IBA biological aspect of ancestor; IEA electronic annotation

Genes annotated directly (2):
- HEMGN (hemogen): involved in, IBA
- NELL1 (neural EGFL like 1): involved in, IBA

Genes annotated directly: involved in, IEA (8):
- ATF4 (activating transcription factor 4)
- GLI1 (GLI family zinc finger 1)
- LRP5 (LDL receptor related protein 5)
- PRKACA (protein kinase cAMP-activated catalytic subunit alpha)
- REST (RE1 silencing transcription factor)
- SMOC1 (SPARC related modular calcium binding 1)
- SNAI2 (snail family transcriptional repressor 2)
- UCMA (upper zone of growth plate and cartilage matrix associated)

Further genes annotated to more specific terms (68):
- NBR1 (NBR1 autophagy cargo receptor)
- FERMT2 (FERM domain containing kindlin 2)
- ACVR2B (activin A receptor type 2B)
- CNR2 (cannabinoid receptor 2)
- FGF23 (fibroblast growth factor 23)
- BMP4 (bone morphogenetic protein 4)
- CCN4 (cellular communication network factor 4)
- VEGFC (vascular endothelial growth factor C)
- ILK (integrin linked kinase)
- LTF (lactotransferrin)
- ZHX3 (zinc fingers and homeoboxes 3)
- BMP6 (bone morphogenetic protein 6)
- ACVR1 (activin A receptor type 1)
- BMPR1A (bone morphogenetic protein receptor type 1A)
- CHRD (chordin)
- LIMD1 (LIM domain containing 1)
- DLK1 (delta like non-canonical Notch ligand 1)
- IPO7 (importin 7)
- LRP3 (LDL receptor related protein 3)
- HDAC7 (histone deacetylase 7)
- RORB (RAR related orphan receptor B)
- GSK3B (glycogen synthase kinase 3 beta)
- ATRAID
- RANBP3L (RAN binding protein 3 like)
- ACVR2A (activin A receptor type 2A)
- SEMA4D (semaphorin 4D)
- TMEM119 (transmembrane protein 119)
- BMP7 (bone morphogenetic protein 7)
- SOX11 (SRY-box transcription factor 11)
- SMAD6 (SMAD family member 6)
- TMEM53 (transmembrane protein 53)
- SUCO (SUN domain containing ossification factor)
- TNF (tumor necrosis factor)
- CCN1 (cellular communication network factor 1)
- TMEM64 (transmembrane protein 64)
- PRKD1 (protein kinase D1)
- FFAR4 (free fatty acid receptor 4)
- NOG (noggin)
- YAP1 (Yes1 associated transcriptional regulator)
- IGF1 (insulin like growth factor 1)
- SCUBE3 (signal peptide, CUB domain and EGF like domain containing 3)
- NOCT (nocturnin)
- SOX9 (SRY-box transcription factor 9)
- PRMT3 (protein arginine methyltransferase 3)
- IL6ST (interleukin 6 cytokine family signal transducer)
- FBXO5 (F-box protein 5)
- GDF10
- TAOK3 (TAO kinase 3)
- FBN2 (fibrillin 2)
- PTCH1 (patched 1)
- DNAI3 (dynein axonemal intermediate chain 3)
- WNT4 (Wnt family member 4)
- BMPR2 (bone morphogenetic protein receptor type 2)
- TP63 (tumor protein p63)
- TNFAIP6 (TNF alpha induced protein 6)
- NOTCH1 (notch receptor 1)
- RUNX2 (RUNX family transcription factor 2)
- SMURF1 (SMAD specific E3 ubiquitin protein ligase 1)
- BMPR1B (bone morphogenetic protein receptor type 1B)
- DDR2 (discoidin domain receptor tyrosine kinase 2)
- WNT3 (Wnt family member 3)
- SMAD5 (SMAD family member 5)
- SKI (SKI proto-oncogene)
- OXTR (oxytocin receptor)
- GREM1 (gremlin 1, DAN family BMP antagonist)
- WWTR1 (WW domain containing transcription regulator 1)
- CDK6 (cyclin dependent kinase 6)
- TWIST2 (twist family bHLH transcription factor 2)

GO term: regulation of osteoblast differentiation
Any process that modulates the frequency, rate or extent of osteoblast differentiation.
Identifier: GO:0045667
Parent terms: is a regulation of cell differentiation
Regulates: regulates osteoblast differentiation
Child terms with annotated genes: negative regulation of osteoblast differentiation (28); positive regulation of osteoblast differentiation (43)
